Phenotype: abnormal fluid intake
Species: Mus musculus
Database: Mouse Genome Informatics, Mammalian Phenotype annotations of single-gene genotypes
Description: significant anomaly in the total amount of fluid taken in over time when compared to the normal state
Identifier: MP:0011947
Parent terms: is a abnormal drinking behavior
Child terms with annotated genes: increased fluid intake (103); decreased fluid intake (39)

Genes whose perturbation gives this phenotype (2):
- Agtr2 (angiotensin II receptor, type 2): Agtr2<tm1Gsb>/Y PMID:7477266
- Prokr1 (prokineticin receptor 1): Prokr1<tm1Lex>/Prokr1<tm1Lex> PMID:16793879

Further genes annotated to more specific terms (134):
Ace, Adcy6, Adm, Afmid, Agpat2, Agt, Agtr1a, Akr1b1, Aldh2, Alk, Alkal2, Aplnr, Apoe, Aprt, Aqp2, Aqp3, Arhgap17, Atp6v0a4, Avp, Avpr2, Bnc2, Brs3, Bscl2, Cacna1b, Cckbr,
Ccl2, Ccl3, Ccr2, Ccr5, Cd63, Cdk4, Cep290, Chrm3, Cisd2, Cldn17, Cln3, Col4a4, Ctsa, Cyp11b2, Dbnl, Dnajc30, Drd2, Drd3, Elapor1, Epm2a, Eps8, Faah, Fgf10, Fxyd4, Gabra5,
Gdf15, Gfra2, Glis2, Gm26330, Gm41261, Gnas, Gria3, Grin1, Grm5, Grn, Hif1an, Hnf4g, Hprt1, Htr1b, Ins2, Irs2, Itpr3, Kcnj1, Lclat1, Lepr, Manf, Mapt, Mark4, Mchr1, Mmp17,
Mpdz, Mtss1, Myc, Myh1, Myo7a, Nedd4l, nmf253, Nos1, Npr3, Npy1r, Npy2r, Npy4r, Nr1h4, Opn3, Pdss2, Phgdh, Phospho1, Pomc, Pparg, Psap, Ptger1, Ren1, Scarb2, Scd1, Sctr,
Scube3, Sirt1, Slc12a1, Slc14a1, Slc14a2, Slc16a10, Slc18a2, Slc29a1, Slc2a9, Slc5a2, Slc6a1, Stub1, Synm, Taok2, Tgfb1, Tm4sf5, tmgc49, tmgc50, tmgc55, tmgc7, Trib2, Trim37, Trpv1, Trpv4, Trpv5,
Ube2j1, Umod, Unc5c, Unc79, Uox, urehr1, Vamp8, Vdr, Wnt10a
